# Noise – LBGexp_1 iModulon

Organism: Bacillus subtilis 168
Source: iModulonDB, dataset nicolas
Method: independent component analysis of an RNA expression compendium
Expression variance explained: 0.22%

Member genes:
- S20 (new_35104_35236): intergenic region
- S21 (new_35356_35458): intergenic region
- S177 (new_551930_551999): 3'UTR of lrpA
- S179 (new_559146_559263): 5'UTR of cspC
- cspC (BSU_05120): cold shock protein [Transcription]
- S284 (new_909123_909197_c): 3'UTR of padR
- S297 (new_935578_935655): 5'UTR of mutY
- S320 (new_1000282_1000363): 5'UTR of yhxA
- S330 (new_1030069_1030171_c): 5'UTR of sigM
- S336 (new_1041710_1041809_c): 5'UTR of yheN
- S340 (new_1044967_1045036): 5'UTR of yheJ
- S363 (new_1105569_1105635_c): 5'UTR of aprE
- YkkC riboswitch (BSU__misc_RNA_16)
- S507 (new_1467701_1467804): 5'UTR of pbpH
- S523 (new_1512193_1512258_c): 5'UTR of ykoA
- S542 (new_1559111_1559216): 5'UTR of ctaB
- S571 (new_1640646_1640719): 5'UTR of yloC
- S599 (new_1745919_1745990): 5'UTR of asd
- S634 (new_1891803_1891907): 5'UTR of xylA
- S668 (new_1926587_1926679): 5'UTR of citB
- S683 (new_2014633_2014704_c): 5'UTR of gltA
- S783 (new_2203985_2204049_c): 5'UTR of yopT
- S791 (new_2214865_2214961_c): 5'UTR of yopC
- S796 (new_2221639_2221791): independent transcript
- S870 (new_2404091_2404172_c): 5'UTR of ypbH
- S904 (new_2479090_2479155): 5'UTR of zwf
- S922 (new_2549607_2549677_c): 5' of BSU_misc_RNA_38
- S960 (new_2628535_2628605_c): intergenic region
- S1031 (new_2781002_2781208): 5'UTR of yrhE
- S1047 (new_2829449_2829527_c): 5'UTR of comN
- S1118 (new_3014345_3014422_c): 5'UTR of argG
- S1119 (new_3016299_3016403_c): 5'UTR of ackA
- S1141 (new_3046584_3046684_c): 5'UTR of aroA
- S1204 (new_3228712_3228777): 5'UTR of patB
- S1210 (new_3246432_3246527): 5'UTR of mrpA
- S1232 (new_3297920_3297994_c): 5'UTR of yuiE
- S1284 (new_3446078_3446175_c): 5'UTR of azoR2
- S1329 (new_3579515_3579589_c): 5'UTR of bmrA
- S1337 (new_3604923_3604992): 5'UTR of yvmB
- S1362 (new_3665533_3665628): 5'UTR of gtaB
- S1375 (new_3681277_3681369): 5'UTR of tagA
- ywzD (BSU_36269): unknown [Function unknown]
- cydD (BSU_38730): ABC transporter  (ATP-binding protein) [Defense mechanisms]
- S1487 (new_3979408_3979516_c): 5'UTR of cydA
- S1515 (new_4039160_4039225_c): 5'UTR of yxiB
- S1555 (new_4155210_4155306_c): 5' of trnY-Lys
- S1575 (new_4199733_4199799_c): 5'UTR of rpsF
- S1582 (new_4215437_4215505_c): 5'UTR of rpmH

Function: Likely accounting for noise in the first sample of LBG_exp. Top few RNAs are 5' UTRs of glucose metabolism genes
Category: Uncharacterized
